Organism: Homo sapiens
Source: ChEA3, Enrichr query co-occurrence library
Content: the 300 genes that most often appear with the factor in gene lists submitted for enrichment analysis

Co-occurring genes (296):
ZSCAN18, ZNF135, EGR1, PXDN, ZIK1, ZNF256, ZNF528, FGFR1, NCOA3, ZNF667, HOOK2, ZNF43, CHD6, CXCL10, BCL11A, COLEC11, ZNF154, LRIG1, SERPINB8, NBEA, NUAK1, ZNF606, DLEC1, PCDHB16, ZNF793,
LPAR1, PKN1, OSER1, ZNF493, PTP4A3, DDR2, ZNF83, AKAP12, TCF7L2, ZNF570, ZNF415, ZNF677, XK, CADPS2, ZNF814, ZNF529, HHAT, THBS1, HOOK1, COL1A1, ZNF404, MRTFA, PIGU, PRKCSH, ANK2,
ZNF91, ZNF626, VCAN, CELSR1, TET1, PCDHGA5, ADRB2, ZNF229, ZNF671, CHEK2, NAV2, SGK3, TNS1, CPA4, KMT2C, FZD9, GABRB3, ITM2C, AURKB, GRIK5, RANBP17, PDPK1, LGALSL, SOCS2, ZNF772,
NR3C2, ZNF610, FOXP1, ZBTB16, ZNF711, DUSP6, MYO5C, SYNE1, GFRA1, ZNF253, ZNF844, PBX1, SORBS2, DMD, ANK3, ZFP3, ZNF502, NINL, KIT, LRCH4, BHLHE40, MYH10, PIK3R1, PTPRM, ZNF300,
ZNF880, ZDBF2, COBL, SETBP1, ZNF568, KLF4, EFNB2, TGFBI, ABAT, SORBS1, ZNF345, ZNF334, HECA, LHFPL3, NFIX, JPH3, BIRC3, PDE4D, CMYA5, SMIM29, ZNF577, ZNF470, ANKRD11, LOXL2, PRKCA,
PLPPR3, MEIS2, INPP4B, SYT1, AXIN2, ARHGAP42, ZNF354C, FGFR2, KAT6B, EDNRB, ZNF331, SHANK2, SIPA1L2, METAP2, RORA, DNMT3A, ZNF506, ZNF682, AFF3, STAT1, COL5A1, ABTB3, SGK1, HSPA2, SRCAP,
SEMA6A, LCOR, ZNF737, ZNF578, PTPN14, ASH1L, CCND2, IGF1R, FOSB, AXL, GNG7, NRXN3, PDZD2, NRXN1, ZNF320, ZNF417, FBLN7, PLPP3, DPP6, PCDH7, MEIS1, FOS, TAMALIN, PIEZO2, ZNF141,
ZNF471, ZNF347, LRP4, POGZ, MX1, ZNF559, CRISPLD1, DCLK1, BACH2, MEGF6, TSHZ3, KCTD11, ID2, ZBTB20, SATB1, NREP, ZNF544, SORL1, SPAG9, ZNF594, ZNF540, ZNF875, SYNE2, CFH, FOXO1,
TINAGL1, AUTS2, P2RX5, MAST4, TRIO, TSPYL5, DUSP5, ZNF382, ZNF439, PRKCB, LTBP2, COL9A3, FREM2, SYTL2, MICAL2, NT5E, PRDM1, PLEKHH1, TIAM1, TNXB, DTNA, ZNF93, ZNF329, LFNG, CYP21A2,
PRDM16, COL4A5, HDAC9, WNK2, ZNF738, CYP2J2, ZNF208, VAV3, VSIG2, ABCA1, ID3, SDK1, HERC5, BMAL2, ZFP14, NRG1, FXYD6, TMTC2, ABR, CRIP2, CACNA1H, ABLIM1, ZNF550, ZNF132, EPHA4,
RGS2, TNIK, SPRY1, HOXA5, TENM1, TNS3, ABCB1, ENTREP1, IFI44L, RIPOR2, KHDRBS2, CD36, PAIP2B, CDH8, VIPR1, POPDC1, RNASE12, EP300, SEC31B, ZNF423, ZNF514, ZNF808, PDE4DIP, KMT2E, MEST,
ARRDC4, TACC2, OBSCN, ZNF704, ZNF665, AHNAK, SLC47A1, CREBBP, PPP1R15A, PKIA, PROM1, CSTB, GNPDA1, PRKAR2B, PCDH9, ADCY5, C3, ZNF608, ZNF233, ZNF501, ZNF85

Transcription factor: ZNF418 (zinc finger protein 418)
